regulation of plasma membrane repair
Rattus norvegicus, Gene Ontology annotations

Any process that modulates the frequency, rate or extent of plasma membrane repair.

Identifier: GO:1905684
Parent terms: is a regulation of plasma membrane organization
Regulates: regulates plasma membrane repair
Child terms with annotated genes: positive regulation of plasma membrane repair (1)
Aspect: biological process
Evidence codes: ISO sequence orthology

Genes annotated directly (3):
- Myh9 (myosin, heavy chain 9): involved in, ISO
- Rab3a (RAB3A, member RAS oncogene family): involved in, ISO
- Sytl4 (synaptotagmin-like 4): involved in, ISO

Further genes annotated to more specific terms (1):
- Casp7 (caspase 7)
